microRNA set: Tmem29
Species: Mus musculus
Database: miEAA, miRTarBase mature

microRNAs (1):
- mmu-miR-34b-5p
